Organism: Homo sapiens
Source: MSigDB 2026.2.Hs, GO molecular function

Members (25):
ACSBG1 ACSBG2 ACSF2 ACSF3 ACSL1 ACSL3 ACSL4 ACSL5 ACSL6 ACSM1 ACSM2A ACSM2B ACSM3 ACSM4 ACSM5 ACSM6 ACSS1 ACSS2 ACSS3 SLC27A1 SLC27A2 SLC27A3 SLC27A4 SLC27A5 SLC27A6

Gene list: GOMF_FATTY_ACID_LIGASE_ACTIVITY
fatty acid ligase activity
Exact source: GO:0015645
